Organism: Homo sapiens
Source: Human Phenotype Ontology gene annotations

Genes with this phenotype in their diseases (27):
- ABCC8 (ATP binding cassette subfamily C member 8): Autosomal dominant hyperinsulinism due to SUR1 deficiency (ORPHA:276575, occasional)
- ACADM (acyl-CoA dehydrogenase medium chain): Medium chain acyl-CoA dehydrogenase deficiency (ORPHA:42, occasional)
- ADORA2A (adenosine A2a receptor): Acute encephalopathy with biphasic seizures and late reduced diffusion (ORPHA:363549, frequent)
- CPT1A (carnitine palmitoyltransferase 1A): Carnitine palmitoyl transferase 1A deficiency (ORPHA:156, frequent)
- GCDH (glutaryl-CoA dehydrogenase): Glutaryl-CoA dehydrogenase deficiency (ORPHA:25, occasional)
- GK (glycerol kinase): inborn glycerol kinase deficiency (OMIM:307030)
- GLYCTK (glycerate kinase): D-glyceric aciduria (ORPHA:941, occasional)
- HNF1A (HNF1 homeobox A): Hyperinsulinism due to HNF1A deficiency (ORPHA:324575, occasional)
- KCNE1 (potassium voltage-gated channel subfamily E regulatory subunit 1): Jervell and Lange-Nielsen syndrome (ORPHA:90647, frequent)
- KCNJ11 (potassium inwardly rectifying channel subfamily J member 11): Autosomal dominant hyperinsulinism due to Kir6.2 deficiency (ORPHA:276580, occasional)
- KCNQ1 (potassium voltage-gated channel subfamily Q member 1): Jervell and Lange-Nielsen syndrome (ORPHA:90647, frequent)
- MT-CYB (mitochondrially encoded cytochrome b): Histiocytoid cardiomyopathy (ORPHA:137675, very rare)
- MTRR (5-methyltetrahydrofolate-homocysteine methyltransferase reductase): Methylcobalamin deficiency type cblE (ORPHA:2169, frequent)
- NAB2 (NGFI-A binding protein 2): Solitary fibrous tumor (ORPHA:2126, very rare)
- NAGS (N-acetylglutamate synthase): Hyperammonemia due to N-acetylglutamate synthase deficiency (ORPHA:927, occasional)
- NOTCH2NLC (notch 2 N-terminal like C): neuronal intranuclear inclusion disease (OMIM:603472, 20/57)
- NOTCH3 (notch receptor 3): CADASIL (ORPHA:136, occasional)
- RNU4ATAC (RNA, U4atac small nuclear): microcephalic osteodysplastic primordial dwarfism type I (OMIM:210710, 1/10)
- SLC19A3 (solute carrier family 19 member 3): Infantile spasms-psychomotor retardation-progressive brain atrophy-basal ganglia disease syndrome (ORPHA:263410, frequent)
- STAT6 (signal transducer and activator of transcription 6): Solitary fibrous tumor (ORPHA:2126, very rare)
- TBK1 (TANK binding kinase 1): Herpes simplex virus encephalitis (ORPHA:1930, frequent)
- TICAM1 (TIR domain containing adaptor molecule 1): Herpes simplex virus encephalitis (ORPHA:1930, frequent)
- TLR3 (toll like receptor 3): Herpes simplex virus encephalitis (ORPHA:1930, frequent)
- TRAF3 (TNF receptor associated factor 3): Herpes simplex virus encephalitis (ORPHA:1930, frequent)
- UCP2 (uncoupling protein 2): Hyperinsulinism due to UCP2 deficiency (ORPHA:276556, occasional)
- UNC93B1 (unc-93B1 regulator of TLR signaling): Herpes simplex virus encephalitis (ORPHA:1930, frequent)
- UPB1 (beta-ureidopropionase 1): beta-ureidopropionase deficiency (OMIM:613161, 1/4)

Further genes annotated to more specific terms (133):
SMO, ALG10B, MYH6, DSP, TNNT2, NIT1, RET, ZNF365, HLA-DQB1, KCNJ3, MYOZ2, GATA6, HCRT, CAV3, SEMA3A, NUP155, SLC25A11, HIVEP2, SCNN1A, JUP, ANK2, SDHB, TBX20, KCNA5, AKAP9,
KCNJ5, TMEM127, SUFU, MAX, ACTC1, PSEN1, PDGFB, BAP1, ARHGEF15, P2RY11, LMNA, GATA4, KIT, GJA5, SDHC, SCN5A, MDH2, CACNB2, KCND3, TRDN, SLC6A5, SCN4B, FH, TNFSF4, SLC12A3,
TRAF7, SCN1B, TRPM4, RYR2, SNTA1, CACNA1C, PKP2, MOG, MYPN, KIF1B, TECRL, JAK2, NKX2-6, NPPA, DSC2, MYBPC3, TLL1, SLC4A3, CALM2, SRSF2, NF1, SDHAF2, NF2, PSEN2, TTN,
RANGRF, HLA-DRB1, CALM1, DBH, TRIM63, SMARCE1, KCNJ8, NKX2-5, AKT1, FLNC, PITX2, PRKAG2, CACNA1D, TNNC1, SDHD, ELN, CLCNKB, KCNE3, KCNE2, GATA5, TET2, CTSA, SMARCB1, CACNA2D1, VHL,
NTRK1, HCN4, LAMP2, GPD1L, THPO, TERT, SCN10A, TNNI3, KIF20A, KCNH2, SLMAP, MYL4, DLST, MGAT2, KCNJ2, POPDC1, CTSH, SDHA, CITED2, SCN3B, PIK3CA, KCNE5, GNB2, CASQ2, MPL,
GYS1, SCN2B, DNMT3A, RNF125, COQ2, EPAS1, ABCC9, ASXL1

Phenotype: Loss of consciousness
Loss of awareness of oneself or one's surroundings, involving (i) a loss of normal motor control is evident as flaccidity or stiffness, either of which can be accompanied by jerking movements, and postural control is lost so that patients fall if they are in an upright position; (ii) normal responsiveness is lost; and (iii) the patient experiences amnesia for the event. Loss of consciousness my be transitory (e.g., syncope) or prolonged.
Identifier: HP:0007185
Synonyms: Fainting; Passing out
Parent terms: is a Reduced consciousness
Child terms with annotated genes: Syncope (141)
